H3K4me3_Breast Myoepithelial Cells (part 2 of 3)
Homo sapiens, Harmonizome dataset Roadmap Epigenomics Histone Modification Site Profiles

Set type: histone modification site profile
Association: gene-histone modification site profile associations by modification of histone near gene in cell or tissue
Measurement: histone DNA-binding by ChIP-seq

Genes, continued:
GSTCD, GSTM2, GSTM4, GSTO2, GSTT1, GSTZ1, GTF2B, GTF2E1, GTF2E2, GTF2F1, GTF2F2, GTF2H1, GTF2H2C, GTF2H2C_2, GTF2H3, GTF2H5, GTF2IRD1, GTF3C1, GTF3C2, GTF3C5, GTF3C6, GTPBP10, GTPBP3, GTPBP4, GTPBP8,
GTSE1, GTSE1-DT, GUCD1, GUCY1A2, GUCY2D, GUF1, GUSB, GUSBP1, GUSBP4, GUSBP5, GYS1, H2AC14, H2AC15, H2AC25, H2AC8, H2AZ1, H2BC10, H2BC14, H2BC18, H2BC26, H2BC5, H2BC6, H2BC8, H2BC9, H2BP1,
H4C11, H4C3, H6PD, HAAO, HACD1, HACD2, HACD3, HACD4, HACE1, HACL1, HADHA, HADHB, HAND1, HAND2, HAND2-AS1, HAP1, HAR1B, HARS1, HARS2, HASPIN, HAUS2, HAUS5, HAUS6, HAX1, HBM,
HBP1, HCFC1, HCFC2, HCG11, HCN1, HCRTR1, HDAC1, HDAC10, HDAC11, HDAC3, HDAC4, HDAC6, HDAC9, HDGFL3, HDHD2, HDHD5-AS1, HDIP1, HEATR1, HEATR3, HEATR5B, HEATR6, HEBP1, HEBP2, HECTD3, HECTD4,
HECW2, HELLS, HELQ, HELZ, HELZ2, HENMT1, HERC2P2, HERC3, HERC5, HERC6, HES2, HES4, HES6, HEXD, HEXIM2, HFM1, HGF, HGS, HHEX, HHIPL1, HIBADH, HIGD2B, HILPDA, HINFP, HINT2,
HIP1, HIRA, HIRIP3, HIVEP2, HIVEP3, HJURP, HLA-H, HLA-L, HLCS, HLTF, HMBOX1, HMBS, HMCN1, HMG20B, HMGB2, HMGB3, HMGCL, HMGCLL1, HMGCR, HMGN2, HMGN4, HMMR, HMOX1, HMOX2, HMSD,
HMX3, HNMT, HNRNPA1L2, HNRNPA2B1, HNRNPH2, HNRNPUL2, HNRNPUL2-BSCL2, HOMER2, HOMEZ, HOPX, HOXB13, HOXB8, HOXB9, HOXC8, HOXD1, HOXD13, HPCAL4, HPDL, HPF1, HPGD, HPRT1, HPS1, HPS3, HPS4, HPS5,
HPSE, HPSE2, HRH2, HROB, HS2ST1, HS3ST2, HS6ST3, HSCB, HSD11B1L, HSD17B11, HSD17B12, HSD17B14, HSD17B7, HSD17B7P2, HSD3B7, HSD52, HSDL1, HSDL2, HSF1, HSP90AA1, HSPA12A, HSPA14, HSPA2, HSPA4, HSPA6,
HSPA7, HSPB9, HTR1B, HTR1E, HTR6, HTR7, HTR7P1, HTRA4, HTT, HTT-AS, HYAL3, HYCC2, HYDIN, HYI, HYKK, IBA57, IBTK, ICA1L, ICAM2, ICE1, ICE2, ICMT, ID1, IDE, IDH2,
IDH3A, IDH3B, IDH3G, IDI1, IDNK, IDUA, IFI27L2, IFI44L, IFI6, IFIH1, IFIT1, IFIT2, IFIT3, IFIT5, IFNAR1, IFNLR1, IFT122, IFT172, IFT20, IFT22, IFT27, IFT38, IFT52, IFT54, IFT56,
IFT70A, IFT70B, IFT74, IFT88, IGBP1, IGF1R, IGF2BP2, IGFBP1, IGFBP6, IGFBPL1, IGSF3, IGSF5, IK, IKBIP, IKBKB, IKZF1, IKZF2, IKZF4, IKZF5, IL10RA, IL10RB, IL11, IL12A, IL15, IL17D,
IL1RAPL2, IL4I1, IL6, IL7, ILDR1, ILDR2, IMMP1L, IMP4, IMPA1, IMPA2, IMPACT, IMPDH1, INA, INAFM1, INAVA, INCENP, ING2, ING3, ING4, ING5, INGX, INHBB, INKA1, INKA2, INO80,
INO80C, INO80E, INPP4B, INPP5A, INPP5F, INPP5J, INPP5K, INPPL1, INSR, INSYN2A, INTS1, INTS10, INTS12, INTS13, INTS14, INTS15, INTS4, INTS4P1, INTS6, INTS7, INTS8, INVS, IPMK, IPO9, IPPK,
IQCB1, IQGAP2, IQGAP3, IQSEC1, IQSEC2, IQUB, IRAK1, IRAK1BP1, IRAK2, IRAK3, IRAK4, IREB2, IRF2, IRF5, IRF8, IRGQ, IRS4, IRX5, IRX6, ISG15, ISG20, ISG20L2, ISLR, ISM1, ISM2,
ISOC1, ISOC2, ISY1, ISY1-RAB43, ITFG1, ITFG2, ITGB1BP1, ITGB3BP, ITIH5, ITPKA, ITPR2, ITSN1, IVD, IWS1, JADE2, JAK2, JAK3, JAKMIP1, JAKMIP2, JAZF1-AS1, JCAD, JDP2, JHY, JMJD1C, JMJD4,
JMJD6, JMJD7, JMJD7-PLA2G4B, JOSD2, JPH1, JPH4, JPT2, JPX, JRK, JRKL, KANK1, KANK2, KANK4, KAT5, KAT6B, KATNAL1, KATNAL2, KATNB1, KAZALD1, KAZN, KBTBD11, KBTBD3, KBTBD4, KBTBD6, KBTBD7,
KBTBD8, KCMF1, KCNA1, KCNA3, KCNA4, KCNAB2, KCNAB3, KCNB2, KCND1, KCND2, KCNE3, KCNE4, KCNF1, KCNG3, KCNH1, KCNH3, KCNIP3, KCNJ10, KCNJ11, KCNJ5, KCNJ8, KCNK12, KCNK13, KCNK15, KCNK3,
KCNK5, KCNK9, KCNMB4, KCNN2, KCNQ1, KCNQ5, KCNS3, KCNT2, KCNV1, KCTD10, KCTD11, KCTD13, KCTD15, KCTD17, KCTD18, KCTD19, KCTD2, KCTD21, KCTD5, KCTD7, KDELR3, KDM1B, KDM7A, KDR, KGD4,
KHDC1, KHDRBS2, KHK, KIAA0319, KIAA0586, KIAA0825, KIAA0930, KIAA1143, KIAA1217, KIAA1328, KIAA1586, KIAA1614, KIAA1755, KIAA1958, KICS2, KIF13B, KIF14, KIF15, KIF17, KIF18B, KIF20A, KIF20B, KIF21B, KIF22, KIF23,
KIF24, KIF26A, KIF26B, KIF2A, KIF2C, KIF3B, KIF4A, KIF6, KIF9, KIFBP, KIN, KIRREL2, KIZ, KL, KLF11, KLF14, KLF15, KLHDC10, KLHDC2, KLHDC3, KLHDC4, KLHDC8A, KLHL12, KLHL18, KLHL22,
KLHL26, KLHL27, KLHL32, KLHL35, KLHL5, KLHL8, KLK13, KLK8, KLRG2, KMO, KMT5A, KMT5B, KMT5C, KNDC1, KNOP1, KPNA5, KPNB1, KPTN, KRABD1, KRABD4, KRAS, KRCC1, KREMEN1, KREMEN2, KRIT1,
KRT10-AS1, KRT222, KRT23, KRT8, KRTCAP2, KRTCAP3, KY, L2HGDH, L3MBTL1, LACC1, LACTB2, LAMA2, LAMA3, LAMB2, LAMC3, LAMTOR5, LANCL1, LAP3, LARP1, LARP1B, LARP6, LCLAT1, LCORL, LDAH, LDB2,
LDHB, LDHC, LDLRAD4, LDOC1, LENG1, LENG9, LEO1, LETM1, LETM2, LETMD1, LGALS3BP, LGALS8-AS1, LGALSL, LGI2, LGI3, LGMN, LGR5, LHFPL1, LHFPL3, LHPP, LHX2, LHX4, LHX6, LIG1, LIMA1,
LIMCH1, LIMD2, LIMK1, LIN52, LIN7B, LIN7C, LIN9, LINC00115, LINC00189, LINC00240, LINC00265, LINC00313, LINC00336, LINC00339, LINC00467, LINC00471, LINC00473, LINC00475, LINC00526, LINC00574, LINC00652, LINC00685, LINC00696, LINC01465, LINC01547,
LINC01550, LINC02693, LINC02716, LINC02872, LINC02875, LINC02913, LINC03042, LINGO3, LIPG, LIPT1, LIPT2, LLGL1, LLGL2, LLPH, LMAN2L, LMBR1, LMBRD2, LMCD1, LMF1, LMTK1, LNP1, LNPEP, LNPK, LNX1, LOC100126784,
LOC100128398, LOC100128531, LOC100130451, LOC100130691, LOC100130950, LOC100130987, LOC100130992, LOC100131496, LOC100131655, LOC100132352, LOC100132356, LOC100132891, LOC100133315, LOC100134368, LOC100268168, LOC100270746, LOC100270804, LOC100272217, LOC100287015, LOC100287042, LOC100287846, LOC100287944, LOC100288069, LOC100288842, LOC100288846,
LOC100288974, LOC100289361, LOC100289495, LOC100294362, LOC100379224, LOC100499484, LOC100499489, LOC100505622, LOC100505666, LOC100505715, LOC100506368, LOC100506388, LOC100506469, LOC100506474, LOC100507250, LOC100507373, LOC100507462, LOC100507501, LOC100507564, LOC100507634, LOC100652768, LOC148413, LOC150776, LOC154761, LOC154872,
LOC155060, LOC202181, LOC220729, LOC256880, LOC257396, LOC283194, LOC283683, LOC283922, LOC284648, LOC284798, LOC285074, LOC285626, LOC286059, LOC286189, LOC339529, LOC339803, LOC339874, LOC344967, LOC375196, LOC389033, LOC389705, LOC389765, LOC391322, LOC392232, LOC399815,
LOC400940, LOC401052, LOC440461, LOC441242, LOC541473, LOC554206, LOC554223, LOC642852, LOC643201, LOC643387, LOC643542, LOC643733, LOC643770, LOC644145, LOC644554, LOC645166, LOC646762, LOC646862, LOC646999, LOC647323, LOC652276, LOC654342, LOC728024, LOC728084, LOC728323,
LOC728392, LOC728613, LOC728739, LOC728743, LOC728752, LOC730101, LOC730102, LOC81691, LOXL4, LPAR1, LPAR2, LPAR3, LPAR4, LPCAT2, LPCAT4, LPIN3, LRCH2, LRCH3, LRFN2, LRFN3, LRGUK, LRIF1, LRP12, LRP3, LRR1,
LRRC1, LRRC10B, LRRC2, LRRC20, LRRC23, LRRC27, LRRC3, LRRC32, LRRC34, LRRC36, LRRC38, LRRC3B, LRRC40, LRRC41, LRRC42, LRRC46, LRRC47, LRRC49, LRRC56, LRRC57, LRRC58, LRRC61, LRRC75A, LRRC8B, LRRC8D,
LRRC8E, LRRCC1, LRRIQ1, LRRIQ3, LRRK1, LRRK2, LRRN2, LRRTM1, LRWD1, LSM1, LSM10, LSM3, LSM4, LSM5, LSM7, LTAP1, LTB4R, LTBP1, LTBP3, LTV1, LXN, LY6E, LY6S-AS1, LYAR, LYNX1,
LYPD6B, LYRM1, LYRM2, LYRM4, LYRM9, LYSET, LYSMD1, LYSMD3, LZTFL1, M1AP, M6PR, MACF1, MACO1, MACROD1, MACROD2, MAD2L1, MAD2L2, MAF1, MAGED1, MAGEE1, MAGEE2, MAGEL2, MAGI2, MAGI3, MAGOH,
MAGOHB, MAK16, MAL, MAL2, MAN1B1, MAN2B2, MAN2C1, MANBA, MANEA, MANEAL, MANSC1, MAOA, MAP1LC3B2, MAP1S, MAP2K5, MAP2K7, MAP3K10, MAP3K13, MAP3K15, MAP3K3, MAP3K4, MAP3K5, MAP3K9, MAP4K2, MAP6,
MAP6D1, MAPK13, MAPK3, MAPK4, MAPK6, MAPK8IP1, MAPK8IP2, MAPK8IP3, MAPK9, MAPKAP1, MAPKAPK5, MAPKAPK5-AS1, MARCHF1, MARCHF10, MARCHF2, MARCHF3, MARCHF4, MARCHF5, MARF1, MAST2, MAST3, MAT1A, MATCAP2, MATK, MATN3,
MATR3, MAU2, MAVS, MBD3, MBD4, MBD5, MBNL3, MBOAT2, MBOAT7, MBTPS1, MCC, MCCC2, MCEE, MCFD2, MCHR1, MCIDAS, MCM10, MCM2, MCM3, MCM3AP, MCM4, MCM5, MCM6, MCM8, MCMDC2,
MCOLN3, MCPH1, MCRIP1, MCRS1, MCTP1, MDFI, MDH1, MDH1B, MDH2, MDK, MDM2, MDP1, ME1, ME2, MEAF6, MEAK7, MED10, MED11, MED12, MED14, MED16, MED18, MED19, MED23, MED25,
MED26, MED29, MED30, MED6, MED7, MED8, MEDAG, MEGF10, MEGF6, MEGF8, MEIS1, MEIS3P1, MELK, MELTF, MELTF-AS1, MEOX2, MERTK, MESP2, MEST, METAP1D, METTL1, METTL13, METTL16, METTL17, METTL18,
METTL21A, METTL23, METTL24, METTL25, METTL26, METTL27, METTL2A, METTL2B, METTL3, METTL6, METTL9, MEX3A, MEX3B, MFAP3, MFHAS1, MFN1, MFSD1, MFSD2B, MGAT2, MGAT3, MGAT4A, MGAT5B, MGC16275, MGC72080, MGMT,
MGP, MIA3, MIAT, MIB1, MIB2, MICAL3, MICALL2, MICOS10, MICOS10-NBL1, MICU3, MID1IP1, MIEF1, MIER1, MIF4GD, MIGA1, MIIP, MIMS1, MIMT1, MINDY3, MIOS, MIPEP, MIPOL1, MIR1258, MIR129-2, MIR132,
MIR1470, MIR152, MIR1539, MIR155HG, MIR193A, MIR199A2, MIR200C, MIR210, MIR210HG, MIR2117, MIR24-1, MIR2682, MIR2861, MIR3074, MIR30A, MIR3147, MIR3150A, MIR3150B, MIR3175, MIR3178, MIR3184, MIR3189, MIR320A, MIR34B, MIR3621,
MIR3655, MIR365A, MIR3665, MIR3960, MIR423, MIR4288, MIR4323, MIR4466, MIR4479, MIR4492, MIR4497, MIR4519, MIR4634, MIR4645, MIR4651, MIR4664, MIR4665, MIR4707, MIR4710, MIR4726, MIR4738, MIR4754, MIR4757, MIR4767, MIR4783,
MIR4787, MIR484, MIR564, MIR574, MIR596, MIR611, MIR615, MIR636, MIR638, MIR647, MIR718, MIR760, MIR762, MIR933, MIRLET7I, MIS18A, MIS18BP1, MISO1, MITD1, MITF, MIXL1, MKI67, MKKS, MKNK1, MLKL,
MLLT3, MLNR, MLPH, MLXIPL, MLYCD, MMAA, MMAB, MMD2, MMP16, MMP24, MMP25, MMP28, MMS19, MMS22L, MMUT, MN1, MNMIP1, MNS1, MNT, MOAP1, MOB1B, MOB3A, MOCOS, MOCS1, MOCS2,
MOGAT1, MOGS, MON1A, MORC2-AS1, MORN2, MOSPD1, MOSPD2, MOXD1, MPC1, MPHOSPH10, MPHOSPH6, MPI, MPLKIP, MPND, MPP1, MPPE1, MPPED1, MPST, MPV17, MPV17L, MPV17L2, MRE11, MRGPRE, MRI1, MRM2,
MRM3, MRNIP, MROH8, MRPL1, MRPL12, MRPL13, MRPL15, MRPL17, MRPL19, MRPL2, MRPL20, MRPL24, MRPL28, MRPL30, MRPL32, MRPL37, MRPL38, MRPL39, MRPL45, MRPL45P2, MRPL46, MRPL47, MRPL49, MRPL55, MRPL58,
MRPL9, MRPS11, MRPS14, MRPS16, MRPS18A, MRPS18C, MRPS2, MRPS21, MRPS23, MRPS24, MRPS25, MRPS27, MRPS28, MRPS31, MRPS33, MRPS35, MRPS7, MRPS9, MRRF, MRTFB, MSANTD2, MSANTD3, MSANTD3-TMEFF1, MSANTD4, MSH2,
MSH3, MSL3B, MSRB1, MST1R, MSTO1, MSTO2P, MSX2, MSX2P1, MT1A, MT1DP, MT1G, MT3, MTAP, MTARC1, MTARC2, MTBP, MTCH1, MTCL3, MTCP1, MTERF1, MTERF2, MTERF4, MTF1, MTFR1L, MTFR2,
MTG1, MTG2, MTHFD1, MTHFD2L, MTHFR, MTHFSD, MTIF2, MTIF3, MTMR1, MTMR10, MTMR14, MTMR7, MTMR8, MTMR9, MTNAP1, MTNR1A, MTNR1B, MTOR, MTRES1, MTREX, MTRF1, MTRF1L, MTRFR, MTRR, MTUS1,
MTX1, MTX2, MTX3, MUM1, MUTYH, MVB12A, MVB12B, MVD, MVK, MX1, MXD1, MXRA8, MYBL1, MYBL2, MYCBP, MYCBPAP, MYCL, MYH10, MYH14, MYH7B, MYL6B, MYO5A, MYO5C, MYO9B, MYOCD,
MYOM3, MYPOP, MYRF, MYRIP, MYZAP, MZT1, MZT2A, MZT2B, N4BP2, N4BP2L2, NAA10, NAA15, NAA38, NAA40, NAA50, NAA60, NAA80, NAALAD2, NAB1, NACAD, NADSYN1, NAGA, NAGK, NAGPA, NALCN,
NALF1, NANOS1, NANP, NANS, NAP1L6P, NAPEPLD, NAPRT, NAT14, NAT9, NBAS, NBPF11, NBR2, NCAM2, NCAPD2, NCAPD3, NCAPG2, NCAPH, NCBP2, NCK1, NCMAP, NCOA3, NCOA7, NCOR1, NDE1, NDOR1,
NDP, NDRG3, NDST2, NDST4, NDUFA1, NDUFA10, NDUFA11, NDUFA12, NDUFA2, NDUFA6, NDUFA9, NDUFAF1, NDUFAF2, NDUFAF3, NDUFAF5, NDUFAF6, NDUFAF7, NDUFAF8, NDUFB1, NDUFB3, NDUFB5, NDUFB9, NDUFS3, NDUFS4, NDUFS7,
NDUFS8, NDUFV1, NDUFV3, NEBL, NECAB1, NECAB3, NECAP1, NEDD1, NEDD8, NEDD8-MDP1, NEFL, NEIL2, NEIL3, NEK10, NEK11, NEK2, NEK5, NEK9, NELFB, NEMP2, NET1, NEU1, NEU3, NEURL1, NEURL1B,
NEURL2, NEURL3, NEURL4, NEUROG1, NFATC2IP, NFATC3, NFE2, NFE2L3, NFIC, NFKBIB, NFS1, NFU1, NFX1, NFYA, NFYB, NGDN, NGLY1, NHLRC1, NHLRC2, NHP2, NHSL1, NHSL2, NICN1, NICOL1, NIF3L1,
NIM1K, NIN, NIPAL1, NIPAL4, NIPSNAP1, NIPSNAP3A, NIPSNAP3B, NIT1, NIT2, NKAIN1, NKAIN2, NKAIN3, NKAP, NKAPD1, NKAPL, NKD1, NKRF, NKX1-2, NKX2-1, NKX3-2, NLK, NLN, NLRP14, NLRP3, NMB,
NME1, NME1-NME2, NME4, NME5, NME6, NME7, NME9, NMI, NMNAT1, NMRAL2P, NMRK1, NMU, NOC2L, NOC3L, NOC4L, NOD1, NODAL, NOL11, NOL3, NOL4, NOL4L, NOL7, NOL8, NOP14-AS1, NOP2,
NOP9, NOPCHAP1, NOTCH1, NOTCH3, NOTO, NOVA1, NOXA1, NPAS1, NPAS2, NPAT, NPC2, NPFFR1, NPFFR2, NPHP4, NPL, NPLOC4, NPM2, NPM3, NPNT, NPPC, NPRL3, NPTX1, NPTXR, NPY4R, NPY5R,
NQO1, NQO2, NR1D2, NR2C2, NR2E1, NR4A3, NRDE2, NRF1, NRG1, NRGN, NRIP1, NRIP3, NRK, NRROS, NRSN1, NRXN1, NRXN2, NSA2, NSDHL, NSL1, NSMCE1, NSMCE2, NSMCE3, NSUN2, NSUN3,
NSUN5, NSUN5P1, NSUN5P2, NT5C, NT5C1A, NT5C3B, NT5DC1, NTAQ1, NTHL1, NTPCR, NTRK3, NTSR2, NUBP1, NUBPL, NUCB2, NUDCD1, NUDCD2, NUDT1, NUDT12, NUDT13, NUDT14, NUDT15, NUDT16, NUDT16L1, NUDT16L2P,
NUDT17, NUDT18, NUDT2, NUDT21, NUDT22, NUDT5, NUDT6, NUDT7, NUDT8, NUF2, NUFIP1, NUMB, NUMBL, NUP107, NUP160, NUP188, NUP210, NUP214, NUP35, NUP50, NUP85, NUP93, NUSAP1, NVL, NXF1,
NXNL2, NXPE3, NXPH2, NXPH4, NYAP1, OAF, OAS1, OAS2, OAS3, OASL, OBI1, OCA2, OCEL1, OCIAD2, OCRL, ODAD4, ODF2, OFD1, OGDH, OGDHL, OGFOD1, OGFOD3, OIP5, OLA1, OLFM1,
OLFM2, OLFML2B, OLIG1, OMA1, ONECUT1, OPA3, OPHN1, OPLAH, OPRK1, OPRL1, OPTN, OR2L13, OR7E91P, ORAI2, ORC2, ORC5, ORMDL3, OS9, OSBP2, OSBPL1A, OSBPL3, OSBPL6, OSCP1, OSGEPL1, OSMR,
OSTF1, OSTM1, OTUB2, OTUD6B, OTULIN, OTULINL, OVCA2, OVOL2, OXA1L, OXCT2, OXGR1, OXLD1, OXNAD1, OXSM, P2RX4, P2RY1, P2RY2, P3H4, P4HA3, P4HTM, PABPC1L, PABPC4L, PABPC5, PACRGL, PACS1,
PACS2, PACSIN1, PACSIN3, PADI2, PAFAH1B3, PAG1, PAH, PAICS, PAIP2B, PAK1, PAK1IP1, PAK5, PAK6-AS1, PALB2, PALD1, PALM2AKAP2, PALS1, PALS2, PAM, PAN2, PAN3-AS1, PANX2, PAOX, PAPOLB, PAPSS2,
PAQR3, PAQR9, PARD3B, PARG, PARK7, PARP11, PARP14, PARP16, PARP9, PARPBP, PARS2, PASK, PATJ, PATL1, PAXIP1, PAXX, PBK, PC, PCBD2, PCBP1, PCBP1-AS1, PCCB, PCDH18, PCDH20, PCDH7,
PCDH9, PCDHA10, PCDHA3, PCDHA5, PCDHA6, PCDHAC1, PCDHB1, PCDHB14, PCDHB4, PCDHGA4, PCDHGA6, PCDHGA9, PCDHGB6, PCDHGC4, PCED1A, PCGF6, PCIF1, PCLAF, PCLO, PCMTD1, PCNT, PCNX2, PCOLCE2, PCP4L1, PCSK1,
PCSK4, PCSK7, PCTP, PCYOX1, PCYOX1L, PCYT1A, PCYT2, PDAP1, PDCD11, PDCD2, PDCD2L, PDCL3, PDE10A, PDE1B, PDE1C, PDE3A, PDE4B, PDE4DIP, PDE6D, PDE8B, PDE9A, PDGFRB, PDHA1, PDIK1L, PDK3,
PDS5B, PDSS1, PDSS2, PDXP, PDZD11, PDZK1IP1, PEAK1, PECR, PEG3, PEMT, PEPD, PES1, PET100, PET117, PEX1, PEX10, PEX11A, PEX11G, PEX12, PEX13, PEX16, PEX19, PEX26, PEX3, PEX39,
PEX6, PEX7, PF4, PF4V1, PFDN1, PFDN2, PFKFB4, PFKL, PFKM, PFN4, PGAM5, PGAP1, PGAP3, PGAP4, PGAP6, PGBD2, PGBD4, PGCKA1, PGD, PGLS, PGM2, PGM2L1, PGM5, PGM5P2, PGPEP1,
PGS1, PHAF1, PHB1, PHC1, PHETA1, PHF1, PHF10, PHF11, PHF14, PHF19, PHF24, PHF5A, PHF7, PHF8, PHKA1, PHKA2, PHKB, PHLDA2, PHOSPHO1, PHOSPHO2, PHOSPHO2-KLHL23, PHOX2A, PHPT1, PHTF1, PHTF2,
PHYHIPL, PI4KA, PIAS3, PIAS4, PICK1, PIGA, PIGF, PIGG, PIGH, PIGK, PIGP, PIGU, PIGV, PIGX, PIGZ, PIH1D2, PIK3AP1, PIK3CD, PIK3R2, PIK3R3, PIK3R4, PIM2, PIMREG, PIN4, PINX1,
PIP4K2C, PIP4P2, PIP5K1B, PIP5KL1, PIR, PISD, PITHD1, PITPNC1, PITRM1, PITX3, PKD2L2, PKDCC, PKHD1L1, PKMYT1, PKN1, PKN3, PKP2, PKP3, PLA2G6, PLA2R1, PLAAT1, PLAAT5, PLAC9, PLBD1, PLBD2,
PLCD1, PLCE1, PLCG1, PLCG2, PLCL2, PLCXD1, PLCXD2, PLD1, PLD5, PLEK2, PLEKHA1, PLEKHA3, PLEKHA7, PLEKHD1, PLEKHG3, PLEKHH1, PLEKHM1P1, PLEKHM3, PLEKHO2, PLGRKT, PLIN2, PLK1, PLK4, PLLP, PLOD3,
PLPBP, PLPP4, PLPP6, PLPP7, PLPPR1, PLPPR4, PLPPR5, PLS1, PLSCR4, PLXNA2, PLXNA3, PLXNA4, PLXNC1, PLXND1, PMF1, PMF1-BGLAP, PMM1, PMM2, PMS1, PMS2, PMS2P2, PMS2P4, PMVK, PNISR, PNKD,
PNMA2, PNMA3, PNMA8A, PNMA8B, PNMT, PNO1, PNPT1, POC1A, POC5, PODN, PODXL2, POFUT2, POGLUT3, POLA1, POLA2, POLD3, POLD4, POLDIP2, POLE, POLE3, POLE4, POLG2, POLH, POLI, POLK,
POLL, POLM, POLQ, POLR1A, POLR1H, POLR2D, POLR2F, POLR2I, POLR2J, POLR2J2, POLR2J3, POLR2J4, POLR2L, POLR3D, POLR3E, POLR3F, POLR3GL, POLR3K, POLRMT, POM121C, POM121L2, POMC, POMK, POMT1, POMT2,
PON2, PON3, POP1, POP4, POP7, POPDC1, POPDC3, POR, PORCN, POU2AF3, POU2F1, POU2F2, POU4F2, POU6F1, PPARA, PPARGC1A, PPCDC, PPCS, PPDPF, PPFIA2, PPFIBP2, PPIC, PPIE, PPIEL, PPIH,
PPIL1, PPIL3, PPIL6, PPM1E, PPM1M, PPME1, PPOX, PPP1R13B, PPP1R14C, PPP1R1A, PPP1R21, PPP1R26, PPP1R36, PPP1R37, PPP1R3D, PPP1R3F, PPP1R3G, PPP1R42, PPP1R7, PPP2R2C, PPP2R3B, PPP2R3C, PPP2R5E, PPP4R3B, PPP5C,
PPT1, PPWD1, PQBP1, PRC1, PRCP, PRDM10, PRDM10-DT, PRDM14, PRDM15, PRDM2, PRDM5, PRDM6, PRDM8, PRDX3, PRDX5, PRELID1, PRELID3A, PRELP, PREPL, PREX1, PREX2, PRH1-PRR4, PRICKLE1, PRICKLE4, PRIM2,
PRIMA1, PRKAA1, PRKAA2, PRKAB1, PRKACB, PRKAG1, PRKAG2, PRKAR2B, PRKCB, PRKCE, PRKD1, PRKDC, PRKN, PRKRIP1, PRMT2, PRMT5, PRMT7, PROCR, PROK2, PRORP, PRORSD1P, PROSER2, PRPF31, PRPF38A, PRPF4,
PRPS2, PRR13, PRR14, PRR19, PRR29, PRR5, PRR5-ARHGAP8, PRRG3, PRRG4, PRRT2, PRRT3, PRRT4, PRRX2, PRSS12, PRSS30P, PRSS35, PRTFDC1, PRTG, PRUNE2, PRX, PRXL2A, PRXL2B, PRXL2C, PSD3, PSEN2,
PSENEN, PSG9, PSKH1, PSMA2, PSMA3-AS1, PSMA5, PSMB1, PSMC3, PSMC3IP, PSMC4, PSMC5, PSMD10, PSMD13, PSMD2, PSMD4, PSMD5, PSMD9, PSME1, PSME2, PSMG1, PSMG3, PSPH, PSRC1, PSTPIP1, PTCD1,
PTCD2, PTCD3, PTCH2, PTCHD4, PTENP1, PTER, PTGDR, PTGDS, PTGER2, PTGER3, PTGER4, PTGFR, PTGIS, PTGR2, PTH2R, PTK2, PTMS, PTPDC1, PTPN13, PTPN18, PTPN23, PTPN3, PTPN5, PTPRD, PTPRR,
PTRH1, PTRH2, PTRHD1, PTS, PUDP, PURG, PUS10, PUS3, PUS7L, PVALEF, PVR, PWP1, PWWP2B, PWWP3B, PXMP2, PXMP4, PXYLP1, PYCR1, PYCR2, PYGL, PYGO2, PYROXD2, QARS, QNG1, QPCT,
QPCTL, QRSL1, QSER1, QSOX1, QSOX2, QTGAL, QTMAN, QTRT1, QTRT2, R3HCC1L, R3HDM1, RAB11FIP2, RAB11FIP3, RAB11FIP4, RAB15, RAB19, RAB1B, RAB20, RAB22A, RAB23, RAB27B, RAB28, RAB2B, RAB30, RAB33A,
RAB35, RAB38, RAB39A, RAB39B, RAB3A, RAB3B, RAB3C, RAB3IL1, RAB5C, RAB5IF, RAB6B, RAB6C, RAB6D, RAB8B, RAB9B, RABEP2, RABEPK, RABGAP1L, RABGGTA, RABL2A, RABL2B, RABL3, RAC2, RAC3, RACGAP1
